# normal mitotic telomeric DNA separation

Organism: Schizosaccharomyces pombe
Source: PomBase single-locus phenotype annotations

A cellular process phenotype in which mitotic sister chromatid separation is normal (i.e. indistinguishable from wild type) at telomeres. Mitotic sister chromatid separation is the process in which sister chromatids are physically detached from each other during mitosis.

Genes whose perturbation gives this phenotype (2):
- clp1 (Cdc14 family protein phosphatase Clp1): clp1delta (deletion, microscopy) PMID:17032733
- rap1 (telomere-binding protein Rap1): rap1delta (deletion, microscopy) PMID:25778919

Identifier: FYPO:0004330
Synonyms: normal mitotic chromosome separation at telomere; normal mitotic sister chromatid separation at telomere; normal mitotic telomere disjunction; normal mitotic telomeric DNA separation during vegetative growth; normal telomere separation
Parent terms: is a normal mitotic sister chromatid separation
